# lateral ventricle development

Organism: Homo sapiens
Source: Harmonizome dataset GO Biological Process Annotations 2015
Set type: biological process

The process whose specific outcome is the progression of the lateral ventricles over time, from the formation to the mature structure. The two lateral ventricles are a cavity in each of the cerebral hemispheres derived from the cavity of the embryonic neural tube. They are separated from each other by the septum pellucidum, and each communicates with the third ventricle by the foramen of Monro, through which also the choroid plexuses of the lateral ventricles become continuous with that of the third ventricle. (Gene Ontology, GO_0021670)

Genes (12):
AQP1, CDK6, DBI, DNAH5, DPCD, KDM2B, MYH10, NUMB, NUMBL, RPGRIP1L, TSKU, UCHL5

Link: http://amigo.geneontology.org/amigo/term/GO:0021670
